# gastrula cell

Organism: Danio rerio
Source: FishEnrichr library Phenotype GeneRIF Predicted zscore
Set type: genes predicted for the term from their co-expression with genes already linked to it

Genes (127):
acvr2ba, akap12b, apela, arf5, asb11, aspm, atp2b1a, aurka, axin1, bmp2b, bms1, brd2a, caprin2, ccnd1, cdc25b, cdc6, cdh1, cdk2, cdt1, cfdp1, chd7, cnot8, ctcf, ctnna1, ctnnb2,
cxcr4a, cyp11a1.1, cyp26a1, ddx27, ddx39ab, desi2, dhx16, dkc1, dtl, dvl2, elavl1a, elovl7b, epb41l5, esco2, etv4, ezh2, fbl, fgfr1a, foxa3, foxi1, fzd7b, gdf3, gna13b, grhl3, gsc,
gspt1l, has2, hcfc1a, hdac1, her1, her5, her7, id1, irag2, irx7, lft1, lft2, lnx2b, mapk14a, med24, med27, metap2b, mtrex, mych, nanog, ncapd2, ncaph, nipblb, noto, nucleolin,
pak4, plk1, pnn, porcnl, pou5f3, prmt6, pwp2h, rac1a, racgap1, rad21a, rarab, rbmx, rbpja, ror2, rrm2, ruvbl2, ryk, sae1, sall4, sass6, slc43a1a, smad5, smarca4a, smyd5, snai1a,
snu13b, snw1, sox11b, sox19b, sox3, sox32, sp1, ssrp1a, st14a, stm, tbp, tbx16, tbxta, tdgf1, tjp3, tmprss4a, tnpo2a, tp53, ttk, uhrf1, unga, vangl2, vgll4l, vox, vrtn,
wnt11, znf574
